# 2-Amino-7-phosphonoheptanoic acid

Organism: Homo sapiens
Source: DSigDB
Evidence: PubChem bioassay activity

Targets (1):
- EHMT2 (euchromatic histone lysine methyltransferase 2): Potency 5.9728 uM
